GO term: negative regulation of megakaryocyte differentiation
Species: Bos taurus
Database: Gene Ontology annotations
Description: Any process that stops, prevents, or reduces the frequency, rate or extent of megakaryocyte differentiation.
Identifier: GO:0045653
Synonyms: down regulation of megakaryocyte differentiation; down-regulation of megakaryocyte differentiation; downregulation of megakaryocyte differentiation
Parent terms: is a negative regulation of myeloid cell differentiation; is a regulation of megakaryocyte differentiation
Regulates: negatively regulates megakaryocyte differentiation
Aspect: biological process
Evidence codes: IEA electronic annotation; ISS sequence or structural similarity

Genes annotated directly (3):
- PF4 (platelet factor 4): involved in, ISS
- MYB (MYB proto-oncogene, transcription factor): involved in, IEA
- CIB1 (calcium and integrin binding 1): involved in, ISS
